Disease: Barrett's esophagus
Species: Mus musculus
Database: Rat Genome Database disease ontology annotations
Description: An esophageal disease characterized by a change of normal esophageal squamous epithelium to a columnar and intestinal-type epithelium.
Identifier: DOID:9206
Synonyms: Barrett's esophagus with esophagitis; Barrett's oesophagus; Barrett's Syndrome; Barrett's ulcer of esophagus; Barrett epithelium; Barrett esophagus
Parent terms: is a esophageal disease; is a Digestive System Abnormalities
Child terms with annotated genes: Mungan Syndrome (1)
Evidence codes: IAGP association of genotype and phenotype; ISO sequence orthology

Genes annotated directly (45):
- Mki67 (antigen identified by monoclonal antibody Ki 67): severity, ISO PMID:22147251
- Ptgs2 (prostaglandin-endoperoxide synthase 2): ISO from CTD PMID:11059772; ISO PMID:17675820 | disease progression, ISO PMID:12105834; ISO PMID:23011828
- Mir223 (microRNA 223): disease progression, ISO PMID:23757351
- Cdkn1a (cyclin dependent kinase inhibitor 1A): ISO PMID:11753681
- Fas (Fas cell surface death receptor): severity, ISO PMID:10821489
- Rela (Rela proto-oncogene, NFKB subunit): ISO from CTD PMID:15387324
- Gata6 (GATA binding protein 6): disease progression, ISO PMID:25445407
- Mmp1a (matrix metallopeptidase 1a (interstitial collagenase)): ISO PMID:19321798
- Slc9a1 (solute carrier family 9 (sodium/hydrogen exchanger), member 1): ISO from CTD PMID:21127259
- Mir145a (microRNA 145a): ISO PMID:29906417
- Gpx3 (glutathione peroxidase 3): ISO PMID:18664505
- Mcl1 (myeloid cell leukemia sequence 1): ISO from CTD PMID:21127259
- Mir215 (microRNA 215): ISO PMID:29906417
- Gast (gastrin): ISO from CTD PMID:15387324
- Mmp1b (matrix metallopeptidase 1b (interstitial collagenase)): ISO PMID:19321798
- Sst (somatostatin): ISO from CTD PMID:17999418
- Mmp12 (matrix metallopeptidase 12): ISO PMID:19321798
- Muc2 (mucin 2): disease progression, ISO PMID:23011828
- Cdh13 (cadherin 13): ISO from CTD PMID:18729198
- B3gat2 (beta-1,3-glucuronyltransferase 2): ISO PMID:26545406
- Igfbp3 (insulin-like growth factor binding protein 3): ISO PMID:18006928
- Cdx2 (caudal type homeobox 2): disease progression, ISO PMID:23011828
- Mir196a-2 (microRNA 196a-2): ISO PMID:29906417
- Mir30a (microRNA 30a): ISO PMID:29906417
- Gpx7 (glutathione peroxidase 7): ISO PMID:18664505
- Smo (smoothened, frizzled class receptor): treatment, ISO PMID:23108119
- Zfy1 (zinc finger protein 1, Y-linked): ISO PMID:26545406
- Bmp4 (bone morphogenetic protein 4): ISO PMID:17570215
- Pparg (peroxisome proliferator activated receptor gamma): ISO from CTD PMID:15387324
- Becn1 (beclin 1, autophagy related): ISO PMID:22301112 | disease progression, ISO PMID:22301112
- Vdr (vitamin D (1,25-dihydroxyvitamin D3) receptor): susceptibility, ISO PMID:25910066
- Vsig10l (V-set and immunoglobulin domain containing 10 like): IAGP from MouseDO
- Mir199a-1 (microRNA 199a-1): ISO PMID:29906417
- Cthrc1 (collagen triple helix repeat containing 1): ISO from CTD; ISO from ClinVar; ISO from OMIM
- Cxcl15 (C-X-C motif chemokine ligand 15): ISO from CTD PMID:15387324
- Nr1i2 (nuclear receptor subfamily 1, group I, member 2): ISO from CTD PMID:21977915
- Ascc1 (activating signal cointegrator 1 complex subunit 1): ISO from CTD; ISO from OMIM; ISO from ClinVar PMID:25741868
- Foxp1 (forkhead box P1): ISO PMID:25447851
- Mir181a-1 (microRNA 181a-1): ISO PMID:29906417
- Hgf (hepatocyte growth factor): ISO from CTD PMID:15387324
- Msr1 (macrophage scavenger receptor 1): ISO from CTD; ISO from OMIM; ISO from ClinVar PMID:12244320
- Cyp26a1 (cytochrome P450, family 26, subfamily a, polypeptide 1): ISO from CTD PMID:18059332
- Ptges (prostaglandin E synthase): ISO PMID:14684572
- Rprm (reprimo, TP53 dependent G2 arrest mediator candidate): ISO from CTD PMID:17121882
- Mir199b (microRNA 199b): ISO PMID:29906417

Further genes annotated to more specific terms (1):
Rad21
